G protein-coupled acetylcholine receptor signaling pathway
Macaca mulatta, Gene Ontology annotations

A G protein-coupled receptor signaling pathway initiated by a ligand binding to an acetylcholine receptor on the surface of a target cell, and ends with regulation of a downstream cellular process, e.g. transcription.

Identifier: GO:0007213
Synonyms: acetylcholine receptor signalling, muscarinic pathway; G-protein coupled acetylcholine receptor signaling pathway; muscarinic acetylcholine receptor signaling pathway
Parent terms: is a G protein-coupled receptor signaling pathway; is a acetylcholine receptor signaling pathway
Child terms with annotated genes: adenylate cyclase-inhibiting G protein-coupled acetylcholine receptor signaling pathway (7); phospholipase C-activating G protein-coupled acetylcholine receptor signaling pathway (4)
Aspect: biological process
Evidence codes: IEA electronic annotation; ISS sequence or structural similarity

Genes annotated directly (2):
- CHRM1 (cholinergic receptor muscarinic 1): involved in, ISS (occurs in pinealocyte); IEA
- GNA11 (G protein subunit alpha 11): involved in, ISS (occurs in pinealocyte)

Genes annotated directly: involved in, IEA (5):
PLCB1 CHRM3 RGS10 CHRM4 CHRM2

Further genes annotated to more specific terms (6):
CHRM5, HRH3, HRH4, ITPR1, OPRM1, PRKCB
